Organism: Homo sapiens
Source: Harmonizome dataset COMPARTMENTS Text-mining Protein Localization Evidence Scores
Set type: cellular component
Association: protein-cellular component associations from automated text-mining of biomedical literature
Measurement: association by text-mining

Genes (9):
- PEX14 (peroxisomal biogenesis factor 14)
- SCP2 (sterol carrier protein 2)
- DHFR (dihydrofolate reductase)
- CAT (catalase)
- GSTA3 (glutathione S-transferase alpha 3)
- GSTA4 (glutathione S-transferase alpha 4)
- GSTA2 (glutathione S-transferase alpha 2)
- GSTA1 (glutathione S-transferase alpha 1)
- HSPA4 (heat shock protein family A (Hsp70) member 4)

Set: glyoxysomal lumen
The volume enclosed by the membranes of a glyoxysome. (Gene Ontology, GO_0031908)
